Organism: Homo sapiens
Source: Enrichr library Rummagene signatures
Set type: gene sets mined from supplementary tables of open-access papers
Resource: https://rummagene.com/

Labelled down (32):
- ASPM (assembly factor for spindle microtubules)
- BIRC5 (baculoviral IAP repeat containing 5)
- BUB1 (BUB1 mitotic checkpoint serine/threonine kinase)
- BUB1B (BUB1 mitotic checkpoint serine/threonine kinase B)
- CCNA2 (cyclin A2)
- CDCA5 (cell division cycle associated 5)
- CDT1 (chromatin licensing and DNA replication factor 1)
- CENPA (centromere protein A)
- CEP55 (centrosomal protein 55)
- CIT (citron rho-interacting serine/threonine kinase)
- DEPDC1 (DEP domain containing 1)
- HMGB2 (high mobility group box 2)
- KIF18B (kinesin family member 18B)
- KIF23 (kinesin family member 23)
- KIF2C (kinesin family member 2C)
- LMNB1 (lamin B1)
- MND1 (meiotic nuclear divisions 1)
- NCAPG (non-SMC condensin I complex subunit G)
- NDC80 (NDC80 kinetochore complex component)
- NUF2 (NUF2 component of NDC80 kinetochore complex)
- PBK (PDZ binding kinase)
- PIMREG (PICALM interacting mitotic regulator)
- RUMY1 (regulator of UNG2 and MKLN1 interacting yippee protein 1)
- RUMY2 (RUMY family member 2)
- RUMY3 (RUMY family member 3)
- RUMY4 (RUMY family member 4)
- SACK1D (scaffolding CK1 anchoring protein D)
- SKA3 (spindle and kinetochore associated complex subunit 3)
- SPAG5 (sperm associated antigen 5)
- TOP2A (DNA topoisomerase II alpha)
- TTK (TTK protein kinase)
- UBE2C (ubiquitin conjugating enzyme E2 C)

Gene list: PMC3526649-pone.0051806.pdf-3-Down Regulated
Study: PMC3526649
